Organism: Mus musculus
Source: miEAA, GO Annotations indirect mature

microRNAs (114):
mmu-miR-466p-3p, mmu-miR-466l-5p, mmu-miR-1903, mmu-miR-1187, mmu-miR-466e-5p, mmu-miR-338-5p, mmu-miR-1199-5p, mmu-miR-1195, mmu-miR-3971, mmu-miR-665-3p, mmu-miR-297a-5p, mmu-miR-5046, mmu-miR-466i-3p, mmu-miR-3475-3p, mmu-miR-340-5p, mmu-miR-3470b, mmu-miR-155-5p, mmu-miR-3082-5p, mmu-miR-466b-3p, mmu-miR-669f-3p, mmu-miR-7b-5p, mmu-miR-3089-5p, mmu-miR-200c-3p, mmu-miR-9-5p, mmu-miR-124-3p,
mmu-miR-1198-5p, mmu-miR-3065-5p, mmu-miR-574-3p, mmu-miR-703, mmu-miR-27a-3p, mmu-miR-495-3p, mmu-miR-122-5p, mmu-miR-466c-3p, mmu-miR-129-1-3p, mmu-miR-185-5p, mmu-miR-490-3p, mmu-miR-3473a, mmu-miR-210-3p, mmu-miR-134-5p, mmu-miR-297c-5p, mmu-miR-146b-5p, mmu-miR-133b-3p, mmu-miR-470-5p, mmu-miR-190a-5p, mmu-miR-129-2-3p, mmu-miR-34a-5p, mmu-miR-362-5p, mmu-miR-5114, mmu-miR-133a-3p, mmu-miR-98-5p,
mmu-miR-146a-5p, mmu-miR-466i-5p, mmu-miR-5135, mmu-miR-15a-5p, mmu-miR-511-3p, mmu-miR-362-3p, mmu-miR-301b-3p, mmu-miR-129-5p, mmu-miR-34c-5p, mmu-miR-410-3p, mmu-miR-203-3p, mmu-miR-26a-5p, mmu-miR-690, mmu-miR-3059-5p, mmu-miR-466a-5p, mmu-miR-19b-3p, mmu-miR-741-3p, mmu-miR-466l-3p, mmu-miR-139-5p, mmu-miR-34b-5p, mmu-miR-324-3p, mmu-miR-677-5p, mmu-miR-183-5p, mmu-miR-17-5p, mmu-miR-3076-5p,
mmu-miR-451a, mmu-miR-344e-3p, mmu-miR-149-5p, mmu-miR-546, mmu-miR-669b-5p, mmu-miR-1192, mmu-miR-425-5p, mmu-let-7b-5p, mmu-miR-30e-5p, mmu-miR-877-3p, mmu-miR-493-3p, mmu-miR-380-3p, mmu-miR-335-3p, mmu-miR-350-3p, mmu-miR-181a-5p, mmu-miR-466f-3p, mmu-miR-297b-5p, mmu-miR-146a-3p, mmu-miR-466p-5p, mmu-miR-1264-5p, mmu-miR-141-3p, mmu-miR-200a-3p, mmu-miR-5133, mmu-miR-21a-5p, mmu-miR-3085-3p,
mmu-miR-344d-3p, mmu-miR-296-5p, mmu-miR-686, mmu-miR-34a-3p, mmu-miR-3064-5p, mmu-miR-450b-5p, mmu-miR-329-3p, mmu-miR-466k, mmu-miR-804, mmu-miR-24-3p, mmu-miR-882, mmu-miR-466d-5p, mmu-miR-148a-3p, mmu-miR-27b-3p

microRNA set: negative regulation of BMP signaling pathway (GO:0030514)
